Hsp90 protein binding
Candida albicans SC5314, Gene Ontology annotations

Binding to Hsp90 proteins, any of a group of heat shock proteins around 90kDa in size.

Identifier: GO:0051879
Synonyms: Hsp90 binding; Hsp90 class protein binding
Parent terms: is a heat shock protein binding
Aspect: molecular function
Evidence codes: IBA biological aspect of ancestor; IEA electronic annotation

Genes annotated directly (1):
- SBA1 (Hsp90 cochaperone): enables, IEA; IBA

Genes annotated directly: enables, IBA (4):
- CAALFM_C203420CA (uncharacterized protein)
- CAALFM_C700210CA (uncharacterized protein)
- CNS1 (HSP70/90 family co-chaperone)
- STI1 (Hsp90 cochaperone)
